Organism: Danio rerio
Source: FishEnrichr library GO Biological Process 2018
Set type: genes annotated to a Gene Ontology biological process

Genes (31):
cacybp, cirbpa, cirbpb, dazap1, hnrnpa0a, hnrnpa0b, hnrnpa1a, hnrnpa1b, hnrnpa3, hnrnpaba, hnrnpabb, hnrnpd, hnrnpdl, LOC101883902, msi1, msi1a, msi2a, msi2b, pabpc1b, rbm14b, rbm24a, rbm24b, rbm28, rbm38, sf3b4,
slirp, tardbp, tardbpa, tra2a, tra2b, zgc:165603

Gene set: regulation of nucleobase-containing compound metabolic process (GO:0019219)
